Organism: Homo sapiens
Source: Probes & Drugs

Targets (6):
- LMNA (lamin A/C): biochemical pActivity 6.05
- SMN1 (survival of motor neuron 1, telomeric): biochemical pActivity 4.6
- MAPT (microtubule associated protein tau): biochemical pActivity 4.5
- ALDH1A1 (aldehyde dehydrogenase 1 family member A1): biochemical pActivity 4.55
- NPC1 (NPC intracellular cholesterol transporter 1): biochemical pActivity 5.2
- RAB9A (RAB9A, member RAS oncogene family): biochemical pActivity 5.45

Compound: PD230556
